Organism: Homo sapiens
Source: Enrichr library Jensen COMPARTMENTS
Set type: proteins located in a subcellular compartment
Resource: http://compartments.jensenlab.org/

Genes (83):
- ADH1B (alcohol dehydrogenase 1B (class I), beta polypeptide)
- ADH4 (alcohol dehydrogenase 4 (class II), pi polypeptide)
- ANAPC5 (anaphase promoting complex subunit 5)
- ARID2 (AT-rich interaction domain 2)
- ARRB2 (arrestin beta 2)
- ASPN (asporin)
- CHD4 (chromodomain helicase DNA binding protein 4)
- CREBBP (CREB binding lysine acetyltransferase)
- CUX2 (cut like homeobox 2)
- DDX17 (DEAD-box helicase 17)
- EBP (EBP cholestenol delta-isomerase)
- ELP3 (elongator acetyltransferase complex subunit 3)
- EXOSC10 (exosome component 10)
- FRZB (frizzled related protein)
- GFM1 (G elongation factor mitochondrial 1)
- GLYATL1 (glycine-N-acyltransferase like 1)
- GM2A (ganglioside GM2 activator)
- GNLY (granulysin)
- H2AC18 (H2A clustered histone 18)
- H2AC20 (H2A clustered histone 20)
- H2AZ1 (H2A.Z variant histone 1)
- H2BC21 (H2B clustered histone 21)
- H4C1 (H4 clustered histone 1)
- H4C11 (H4 clustered histone 11)
- H4C12 (H4 clustered histone 12)
- H4C13 (H4 clustered histone 13)
- H4C14 (H4 clustered histone 14)
- H4C15 (H4 clustered histone 15)
- H4C16 (H4 histone 16)
- H4C2 (H4 clustered histone 2)
- H4C3 (H4 clustered histone 3)
- H4C4 (H4 clustered histone 4)
- H4C5 (H4 clustered histone 5)
- H4C6 (H4 clustered histone 6)
- H4C8 (H4 clustered histone 8)
- H4C9 (H4 clustered histone 9)
- HDAC1 (histone deacetylase 1)
- HDAC11 (histone deacetylase 11)
- HDAC2 (histone deacetylase 2)
- HDAC3 (histone deacetylase 3)
- HDAC4 (histone deacetylase 4)
- HDAC5 (histone deacetylase 5)
- HDAC8 (histone deacetylase 8)
- HDAC9 (histone deacetylase 9)
- HUG1
- INTS6 (integrator complex subunit 6)
- ISYNA1 (inositol-3-phosphate synthase 1)
- KAT2A (lysine acetyltransferase 2A)
- KAT2B (lysine acetyltransferase 2B)
- KMT2D (lysine methyltransferase 2D)
- MATN3 (matrilin 3)
- MEF2A (myocyte enhancer factor 2A)
- MLL4
- MTA1 (metastasis associated 1)
- NASP (nuclear autoantigenic sperm protein)
- NCOR1 (nuclear receptor corepressor 1)
- NCOR2 (nuclear receptor corepressor 2)
- PIEZO2 (piezo type mechanosensitive ion channel component 2)
- PPA2 (inorganic pyrophosphatase 2)
- RBBP4 (RB binding protein 4, chromatin remodeling factor)
- RBBP7 (RB binding protein 7, chromatin remodeling factor)
- RBBP8 (RB binding protein 8, endonuclease)
- RNR3 (RNA, ribosomal 45S cluster 3)
- SAP30 (Sin3A associated protein 30)
- SERPINH1 (serpin family H member 1)
- SETD1A (SET domain containing 1A, histone lysine methyltransferase)
- SIRT1 (sirtuin 1)
- SIRT2 (sirtuin 2)
- SIRT3 (sirtuin 3)
- SIRT4 (sirtuin 4)
- SIRT5 (sirtuin 5)
- SIRT6 (sirtuin 6)
- SIRT7 (sirtuin 7)
- SMARCA4 (SWI/SNF related BAF chromatin remodeling complex subunit ATPase 4)
- SRPX2 (sushi repeat containing protein X-linked 2)
- SRRM2 (serine/arginine repetitive matrix 2)
- SUPT16H (SPT16 homolog, facilitates chromatin remodeling subunit)
- TAF1 (TATA-box binding protein associated factor 1)
- TNK2 (tyrosine kinase non receptor 2)
- TXNL4B (thioredoxin like 4B)
- VPS4B (vacuolar protein sorting 4 homolog B)
- ZBTB16 (zinc finger and BTB domain containing 16)
- ZNF398 (zinc finger protein 398)

Gene list: HDA1 complex
